# abnormal digestive secretion

Organism: Mus musculus (genes given as human orthologs)
Source: Harmonizome dataset MPO Gene-Phenotype Associations
Set type: phenotype
Association: gene-phenotype associations from phenotyping studies of knockout mice
Measurement: association by various assays depending on phenotype

anomaly in the production and/or release of a physiologically active substance (usually but not exclusively in liquid form) from a cell or a gland of the digestive system (Mammalian Phenotype Ontology, MP_0000501)

Genes (32):
FOXQ1, MUC1, PRKG2, PTGS1, HRH2, SLC9A4, IL18, ATP4A, EZR, NOS2, TFF2, GAST, HOXA5, SYTL2, CHRM5, CPE, GUCA2B, JCHAIN, SLC9A2, PIGR, KCNE2, CHRM3, GPR39, SST, FOXL1,
KCNQ1, TP73, SLC4A2, LASP1, TRIM50, P2RY4, SLC26A9

Link: http://www.informatics.jax.org/searches/Phat.cgi?id=MP:0000501
